Organism: Danio rerio
Source: Alliance of Genome Resources curated wild-type expression
Aspect: zebrafish anatomy

Genes expressed here (35):
- krt91 (keratin 91): (Larval:Day 5, RNA in situ) PMID:37024546
- foxc1a (forkhead box C1a): (Adult, RNA in situ) PMID:25692557
- pitx2 (paired-like homeodomain 2): (Adult, RNA in situ) PMID:25692557; (Larval:Days 7-13, RNA in situ) PMID:25692557
- nudt9 (nudix (nucleoside diphosphate linked moiety X)-type motif 9): (Juvenile:Days 30-44, RNA in situ) PMID:25692557; (Larval:Days 7-13, RNA in situ) PMID:25692557
- reep3b (receptor accessory protein 3b): (Larval:Days 7-13, RNA in situ) PMID:25692557
- pax6b (paired box 6b): (Adult, RNA in situ) PMID:25692557; (Juvenile:Days 30-44, RNA in situ) PMID:25692557
- krt1-19e (keratin, type 1, 19e): (Larval:Days 21-29, RNA in situ) PMID:36388116; (Larval:Days 14-20, RNA in situ) PMID:36388116; 5 more
- jupa (junction plakoglobin a): (Larval:Days 7-13, RNA in situ) PMID:25692557; (Juvenile:Days 30-44, RNA in situ) PMID:25692557
- sparc (secreted protein, acidic, cysteine-rich (osteonectin)): (Larval:Day 5, RNA in situ) PMID:37024546
- icn2 (ictacalcin 2): (Larval:Day 5, RNA in situ) PMID:37024546
- scinla (scinderin like a): (Hatching:Pec-fin, RNA in situ) PMID:15642334; (Adult, RNA in situ) PMID:10818094
- frzb (frizzled related protein): (Adult, RNA in situ) PMID:25692557
- zgc:111983 (zgc:111983): (Juvenile:Days 30-44, RNA in situ) PMID:25692557
- epcam (epithelial cell adhesion molecule): (Larval:Day 5, RNA in situ) PMID:37024546
- dbnla (drebrin like a): (Juvenile:Days 30-44, RNA in situ) PMID:25692557; (Larval:Days 7-13, RNA in situ) PMID:25692557
- dpt (dermatopontin): (Adult, RNA in situ) PMID:23266816
- rock2a (rho-associated, coiled-coil containing protein kinase 2a): (Adult, RNA in situ) PMID:25692557
- ckap4 (cytoskeleton associated protein 4): (Adult, RNA in situ) PMID:25692557
- etv4 (ETS variant transcription factor 4): (Adult, RNA in situ) PMID:25692557
- zgc:92380 (zgc:92380): (Juvenile:Days 30-44, RNA in situ) PMID:25692557; (Adult, RNA in situ) PMID:25692557; 2 more
- pax6a (paired box 6a): (Larval:Days 14-20, RNA in situ) PMID:36388116; (Juvenile:Days 30-44, RNA in situ) PMID:36388116; 6 more
- kera (keratocan): (Adult, immunohistochemistry) PMID:17965408
- tnn (tenascin N): (Adult, RNA in situ) PMID:25692557
- col1a1b (collagen, type I, alpha 1b): (Larval:Day 5, RNA in situ) PMID:37024546
- scel (sciellin): (Larval:Days 7-13, RNA in situ) PMID:25692557; (Juvenile:Days 30-44, RNA in situ) PMID:25692557
- guca1c (guanylate cyclase activator 1C): (Adult, immunohistochemistry) PMID:32422965
- krt5 (keratin 5): (Larval:Day 5, RNA in situ) PMID:37024546
- mnmip1 (manchette microtubule inner protein 1): (Juvenile:Days 30-44, RNA in situ) PMID:25692557
- adamts13 (ADAM metallopeptidase with thrombospondin type 1 motif, 13): (Larval:Protruding-mouth, RNA in situ) PMID:41051174; (Larval:Day 4, RNA in situ) PMID:41051174; 1 more
- krt97 (keratin 97): (Juvenile:Days 30-44, RNA in situ) PMID:25692557; (Adult, RNA in situ) PMID:25692557; 1 more
- scinlb (scinderin like b): (Adult, RNA in situ) PMID:25692557
- pfn1 (profilin 1): (Larval:Day 5, RNA in situ) PMID:37024546
- gmds (GDP-mannose 4,6-dehydratase): (Juvenile:Days 30-44, RNA in situ) PMID:25692557; (Adult, RNA in situ) PMID:25692557
- krt4 (keratin 4): (Larval:Day 5, RNA in situ) PMID:37024546
- rpe65a (retinoid isomerohydrolase RPE65 a): (Adult, RNA in situ) PMID:25692557

Structure: corneal epithelium
Portion of tissue comprised of four to six layers of nonkeratinized, stratified squamous cells and represents approximately 60% of the thickness of the cornea.
Identifier: ZFA:0001683
Parent terms: is a anatomical entity; is a epithelium; part of cornea
